CTNNA3 (Homo sapiens): relations recorded in MSigDB transcription factor motif sets

CTNNA3 has its expression controlled by ATP12A; ESRRA; FOXM1; FOXO4; GATA1; GATA6; HAND1; IL10; MECOM; NF1; PITX2; RUNX1; SRY; TGIF1; ZIC1.